# succinate:fumarate antiporter activity

Organism: Candida albicans SC5314
Source: Gene Ontology annotations
Aspect: molecular function
Evidence codes: IBA biological aspect of ancestor

Enables the transfer of a solute or solutes from one side of a membrane to the other according to the reaction: succinate(out) + fumarate(in) = succinate(in) + fumarate(out).

Genes annotated directly (1):
- SFC1 (Sfc1p): enables, IBA

Identifier: GO:0005469
Parent terms: is a fumarate transmembrane transporter activity; is a succinate transmembrane transporter activity; is a antiporter activity
